Set: positive regulation of immunoglobulin secretion
Species: Homo sapiens
Database: Harmonizome dataset GO Biological Process Annotations 2015
Description: Any process that activates or increases the frequency, rate or extent of the regulated release of immunoglobulins from a cell. (Gene Ontology, GO_0051024)
Link: http://amigo.geneontology.org/amigo/term/GO:0051024
Set type: biological process

Genes (11):
HLA-E IL2 IL33 IL5 IL6 RBP4 STX4 TNFRSF4 TNFSF4 VAMP3 XBP1
